Relations of Homo sapiens MYCL in MSigDB transcription factor motif sets, through Pathway Commons

MYCL has its expression controlled by DBP; FOXF2; FOXO4; HNF1A; KAT2B; LEF1; LMO2; MAX; MYC; MYCN; MYOD1; NF1; OR5I1; SMAD3; SOX9; TCF3; TCF4; TFAP2C; TFDP1; ZBTB14.